Organism: Homo sapiens
Source: Human Phenotype Ontology gene annotations

Genes with this phenotype in their diseases (52):
- ACD (ACD shelterin complex subunit and telomerase recruitment factor): Dyskeratosis congenita (ORPHA:1775, frequent)
- ANTXR2 (ANTXR cell adhesion molecule 2): Juvenile hyaline fibromatosis (ORPHA:2028, frequent)
- ARHGAP31 (Rho GTPase activating protein 31): Adams-Oliver syndrome (ORPHA:974, very frequent)
- ARL6IP6 (ARF like GTPase 6 interacting protein 6): Cutis marmorata telangiectatica congenita (ORPHA:1556, frequent)
- ATM (ATM serine/threonine kinase): Ataxia-telangiectasia (ORPHA:100, occasional)
- CHRNG (cholinergic receptor nicotinic gamma subunit): Autosomal recessive multiple pterygium syndrome (ORPHA:2990, frequent)
- COL3A1 (collagen type III alpha 1 chain): Acrogeria (ORPHA:2500, very frequent)
- COX7B (cytochrome c oxidase subunit 7B): Microphthalmia with linear skin defects syndrome (ORPHA:2556, very frequent)
- CTC1 (CST telomere replication complex component 1): Dyskeratosis congenita (ORPHA:1775, frequent)
- DHCR24 (24-dehydrocholesterol reductase): Desmosterolosis (ORPHA:35107, occasional)
- DKC1 (dyskerin pseudouridine synthase 1): Dyskeratosis congenita (ORPHA:1775, frequent)
- DLL4 (delta like canonical Notch ligand 4): Adams-Oliver syndrome (ORPHA:974, very frequent)
- DOCK6 (dedicator of cytokinesis 6): Adams-Oliver syndrome (ORPHA:974, very frequent)
- EOGT (EGF domain specific O-linked N-acetylglucosamine transferase): Adams-Oliver syndrome (ORPHA:974, very frequent)
- FBN1 (fibrillin 1): Stiff skin syndrome (ORPHA:2833, occasional)
- FERMT1 (FERM domain containing kindlin 1): Kindler epidermolysis bullosa (ORPHA:2908, very frequent)
- GNA11 (G protein subunit alpha 11): Cutis marmorata telangiectatica congenita (ORPHA:1556, frequent)
- HCCS (holocytochrome c synthase): Microphthalmia with linear skin defects syndrome (ORPHA:2556, very frequent)
- KRAS (KRas proto-oncogene, GTPase): Oculoectodermal syndrome (ORPHA:3339, very frequent)
- LMNA (lamin A/C): Autosomal semi-dominant severe lipodystrophic laminopathy (ORPHA:280365, very frequent); Atypical Werner syndrome (ORPHA:79474, very frequent); Familial partial lipodystrophy, Dunnigan type (ORPHA:2348, very frequent)
- LSS (lanosterol synthase): Autosomal recessive palmoplantar keratoderma and congenital alopecia (ORPHA:1366, very frequent)
- MVK (mevalonate kinase): Porokeratosis of Mibelli (ORPHA:735, very frequent)
- MYH3 (myosin heavy chain 3): Autosomal recessive multiple pterygium syndrome (ORPHA:2990, frequent)
- NDUFB11 (NADH:ubiquinone oxidoreductase subunit B11): Microphthalmia with linear skin defects syndrome (ORPHA:2556, very frequent)
- NHP2 (NHP2 ribonucleoprotein): Dyskeratosis congenita (ORPHA:1775, frequent)
- NOP10 (NOP10 ribonucleoprotein): Dyskeratosis congenita (ORPHA:1775, frequent)
- NOTCH1 (notch receptor 1): Adams-Oliver syndrome (ORPHA:974, very frequent)
- NPM1 (nucleophosmin 1): Dyskeratosis congenita (ORPHA:1775, frequent)
- PARN (poly(A)-specific ribonuclease): Dyskeratosis congenita (ORPHA:1775, frequent)
- PEPD (peptidase D): Prolidase deficiency (ORPHA:742, very frequent)
- PLEC (plectin): Epidermolysis bullosa simplex with muscular dystrophy (ORPHA:257, frequent)
- PMVK (phosphomevalonate kinase): Porokeratosis of Mibelli (ORPHA:735, very frequent)
- PPARG (peroxisome proliferator activated receptor gamma): PPARG-related familial partial lipodystrophy (ORPHA:79083, very frequent)
- PROC (protein C, inactivator of coagulation factors Va and VIIIa): Severe hereditary thrombophilia due to congenital protein C deficiency (ORPHA:745, frequent)
- PROS1 (protein S): Severe hereditary thrombophilia due to congenital protein S deficiency (ORPHA:743, frequent)
- PTDSS1 (phosphatidylserine synthase 1): Lenz-Majewski hyperostotic dysplasia (ORPHA:2658, very frequent)
- RBPJ (recombination signal binding protein for immunoglobulin kappa J region): Adams-Oliver syndrome (ORPHA:974, very frequent)
- RTEL1 (regulator of telomere elongation helicase 1): Dyskeratosis congenita (ORPHA:1775, frequent)
- SLC29A3 (solute carrier family 29 member 3): Dysosteosclerosis (ORPHA:1782, frequent)
- SMARCAD1 (SNF2 related chromatin remodeling ATPase with DExD box 1): Huriez syndrome (ORPHA:384, very frequent)
- SMO (smoothened, frizzled class receptor): Curry-Jones syndrome (ORPHA:1553, frequent)
- TCIRG1 (T cell immune regulator 1, ATPase H+ transporting V0 subunit a3): Dysosteosclerosis (ORPHA:1782, frequent)
- TERC (telomerase RNA component): Dyskeratosis congenita (ORPHA:1775, frequent)
- TERT (telomerase reverse transcriptase): Dyskeratosis congenita (ORPHA:1775, frequent)
- TINF2 (TERF1 interacting nuclear factor 2): Dyskeratosis congenita (ORPHA:1775, frequent)
- TNFRSF11A (TNF receptor superfamily member 11a): Dysosteosclerosis (ORPHA:1782, frequent)
- TP63 (tumor protein p63): EEC syndrome (ORPHA:1896, frequent)
- TWIST2 (twist family bHLH transcription factor 2): Focal facial dermal dysplasia type III (ORPHA:1807, very frequent); Barber-Say syndrome (ORPHA:1231, very frequent)
- TYMS (thymidylate synthetase): Dyskeratosis congenita (ORPHA:1775, frequent)
- USB1 (U6 snRNA biogenesis phosphodiesterase 1): Dyskeratosis congenita (ORPHA:1775, frequent)
- WRAP53 (WD repeat containing antisense to TP53): Dyskeratosis congenita (ORPHA:1775, frequent)
- WRN (WRN RecQ like helicase): Werner syndrome (ORPHA:902, frequent)

Further genes annotated to more specific terms (160):
ABCC6, ABL1, ADA2, ADAMTS2, ADAMTSL2, ADNP, AEBP1, AHDC1, AIP, ALDH18A1, ALG9, ALX4, ANAPC1, ARF1, ARFGEF2, ARMC5, ATP6V1B2, ATRX, B3GALT6, B4GALT7, BGN, BMS1, BRAF, C1R, C1S,
CARMIL2, CAV1, CD28, CDH1, CDH23, CDKN2A, CHD6, CHD8, CHST14, CHUK, COL12A1, COL17A1, COL1A1, COL1A2, COL5A1, COL5A2, COL6A1, COL6A2, COL6A3, COL7A1, COPB1, CPLX1, CTBP1, CTLA4, CTNNB1,
CTSC, CUL4B, DDB2, DDR2, DHX30, DLG4, DSE, DSP, EDA, EDAR, EDARADD, EFEMP1, EMILIN1, ENPP1, ERCC2, ERCC3, ERCC4, ERCC5, ERCC6, ERMARD, FBXO11, FGFRL1, FKBP14, FLNA, FOSL2,
GNAS, GORAB, GSN, HSPA9, IFT140, IPO8, ITGA6, ITGB4, KCTD1, KDF1, KDM1A, KLHL24, KRT14, KRT2, KRT5, LAMA3, LAMB3, LAMC2, LETM1, LIFR, LOX, LRP1, LRP6, MAP1B, MCTP2,
MGP, MMP1, MSX2, MTAP, NEDD4L, NELFA, NFIX, NR3C1, NSD2, ORC1, PDE11A, PDGFRB, PIGG, PIK3R1, PLOD1, POLD1, POLH, POLR3A, PORCN, PPP1CB, PRKAR1A, PRKD1, PSMD12, PTBP1, PYCR1,
RBCK1, RECQL, RECQL4, SATB2, SLC2A10, SLC39A13, SMAD2, SMAD3, SOX18, SPEN, TAF1, TFAP2A, TGFB2, TGFB3, TGFBR1, TGFBR2, THBS2, TMTC3, TNFRSF1B, TNXB, TP53, TRAF6, TSHZ3, UBA2, UBE3B,
UBR1, USP48, USP8, WHCR, WNT10A, XPA, XPC, ZFX, ZMPSTE24, ZNRF3

Phenotype: Aplasia/Hypoplasia of the skin
Identifier: HP:0008065
Synonyms: Absent/small skin; Absent/underdeveloped skin
Parent terms: is a Localized skin lesion
Child terms with annotated genes: Thin skin (93); Aplasia cutis congenita (47); Dermal atrophy (114); Congenital localized absence of skin (9); Asymmetric, linear skin defects (3); Hypoplastic-absent sebaceous glands (1); Focal dermal aplasia/hypoplasia (1); Hypoplastic pilosebaceous units (1)
